Organism: Danio rerio
Source: Gene Ontology annotations
Aspect: biological process
Evidence codes: IBA biological aspect of ancestor; IMP mutant phenotype; ISS sequence or structural similarity

Genes annotated directly (5):
- eng (endoglin): involved in, IBA
- glg1a (golgi glycoprotein 1a): involved in, IBA
- rbms3 (RNA binding motif, single stranded interacting protein): acts upstream of or within, IMP PMID:23091072
- rlim (ring finger protein, LIM domain interacting): acts upstream of or within, IMP PMID:22560923
- znf703 (zinc finger protein 703): involved in, ISS

Further genes annotated to more specific terms (8):
- tdp2b (tyrosyl-DNA phosphodiesterase 2b)
- ldlrad4b (low density lipoprotein receptor class A domain containing 4b)
- nrros (negative regulator of reactive oxygen species)
- ppm1bb (protein phosphatase, Mg2+/Mn2+ dependent, 1Bb)
- ldlrad4a (low density lipoprotein receptor class A domain containing 4a)
- hsp90ab1 (heat shock protein 90 alpha family class B member 1)
- bcl9l (bcl9 like)
- rnf111 (ring finger protein 111)

GO term: regulation of transforming growth factor beta receptor signaling pathway
Any process that modulates the frequency, rate or extent of activity of any TGF-beta receptor signaling pathway.
Identifier: GO:0017015
Synonyms: regulation of TGF-beta receptor signaling pathway; regulation of TGFbeta receptor signaling pathway; regulation of transforming growth factor beta receptor signalling pathway
Parent terms: is a regulation of transmembrane receptor protein serine/threonine kinase signaling pathway; is a regulation of cellular response to transforming growth factor beta stimulus
Regulates: regulates transforming growth factor beta receptor signaling pathway
Child terms with annotated genes: positive regulation of transforming growth factor beta receptor signaling pathway (3); negative regulation of transforming growth factor beta receptor signaling pathway (5)
